# Splenomegaly

Organism: Homo sapiens
Source: Enrichr library PheWeb 2019
Set type: genes mapped to variants associated with a trait
Resource: http://pheweb.sph.umich.edu/

Genes (25):
- COL4A5 (collagen type IV alpha 5 chain)
- MCTP2 (multiple C2 and transmembrane domain containing 2)
- CAPZA1 (capping actin protein of muscle Z-line subunit alpha 1)
- ZMPSTE24 (zinc metallopeptidase STE24)
- GEN1 (GEN1 structure-specific endonuclease)
- LRIG1 (leucine rich repeats and immunoglobulin like domains 1)
- RIMBP2 (RIMS binding protein 2)
- PCDH10 (protocadherin 10)
- TAC1 (tachykinin precursor 1)
- BARHL2 (BarH like homeobox 2)
- KCNS3 (potassium voltage-gated channel modifier subfamily S member 3)
- CCDC85C (coiled-coil domain containing 85C)
- COL4A6 (collagen type IV alpha 6 chain)
- SH3BP4 (SH3 domain binding protein 4)
- HHIPL1 (HHIP like 1)
- LRBA (LPS responsive beige-like anchor protein)
- MOV10 (Mov10 RNA helicase)
- CLRN1 (clarin 1)
- RSPO3 (R-spondin 3)
- AC016251.1
- SEL1L (SEL1L adaptor subunit of SYVN1 ubiquitin ligase)
- C4orf33 (chromosome 4 open reading frame 33)
- SMC6 (structural maintenance of chromosomes 6)
- ST7L (suppression of tumorigenicity 7 like)
- CDH9 (cadherin 9)
